Transcription factor: MLXIP (MLX interacting protein)
Species: Homo sapiens
Database: ChEA3, GTEx co-expression library
Content: the 300 genes whose expression follows the factor's most closely across GTEx samples

Co-expressed genes (300):
SVIL, HDAC4, FLII, VEZF1, USP19, EHBP1L1, NFIC, POLR3E, NXN, PCMTD1, AMOTL1, DEPTOR, TMEM150A, MAF1, ASB2, TCEA3, MAP3K14, INPPL1, RGP1, PLCD4, ZNF784, WNT9A, TEAD4, ARIH2, ARAF,
DCAF8, CCDC9B, TADA2B, GYG1, ADSL, ACVR2B-AS1, MAP3K20, PRKAB2, GTF2IRD2B, COQ8A, FYCO1, FHL3, PYGO1, SMAD4, IFRD2, CSDE1, TSTD2, PM20D2, PDLIM3, PPP6R3, GNPAT, SPPL2A, RAD23A, ADCY9, MAVS,
TBC1D1, CLIP1, RERE, LONRF3, PDE4D, UTP11, BEND7, SYNPO2, GTF2IRD2, PABPC4, HIF1AN, POPDC1-AS1, SLC2A4, RPS6KA3, PRKAR2A, RPUSD4, UBE2G2, CFAP20, KANSL3, ECPAS, FOXP2, DYM, THRAP3, POPDC1, USO1,
TMEM161A, STAC3, LBX1, STX6, SCMH1, ABCF1, TMEM233, CUL4A, HEXIM2, ZZEF1, KLHL41, C10orf143, DYNLL1, RNF123, SMTNL2, CDK11B, RYR1, SIX4, GDNF, STRN3, ZNF865, KPNA1, PTPRA, RAPSN, CNBP,
JSRP1, USF3, DDX19A, ASB16, UCP3, PYGM, NHEJ1, UBR2, SGF29, SYNC, NPLOC4, TIMM44, B3GALNT2, PTCD1, FBXO32, DES, CHRNB1, DPP9, IP6K3, SYPL2, LRRC47, PCBD2, MITF, CACNG6, PGM1,
ZDHHC7, ZNF768, GPR137B, CNKSR1, RPAP1, C2orf68, KCMF1, ANKRD23, MEF2D, TMOD4, MYOZ1, TRIM52-AS1, WHAMM, RASA4B, ASB5, TRIM72, PHKA1, KLHL21, EIF3G, KCNJ11, RASA4, PHKB, MAFA, SMYD4, ASB12,
E2F6, FZD5, C22orf39, DPH2, MACROD1, LINC01372, USP13, CKM, RAI1-AS1, KPNA4, LINC01996, LINGO4, DCAF6, ASB8, MAST2, SLC16A10, TRDN, CCDC69, ANKRD10, ZNF579, DUSP13B, OBSCN, CORO6, STK40, CHRNA10,
PRECSIT, AFF1, YBX3, PPP3CB-AS1, REPIN1, ART1, ZDHHC4, TTN, MYBPC2, KLHL40, MAP2K7, JPH1, PRKCQ, FBXO10, ENO3, MCM3AP, IPO7, SLC25A38, ATP6V1F, ZBTB42, CACNG1, METTL22, EPM2A, FEM1A, TNNI2,
ITIH6, MYBPC1, TNNC2, KLHL30, FSCN1, CUL5, CAPN7, SQSTM1, SYNM, GNB1, MYF6, USP38, IFI27L2, CAND2, GCN1, SCYL1, ATG4A, HOXA10, MBNL1-AS1, MRLN, RAP1GDS1, TTI1, IL6R, DDX59, HECTD1,
KLF10, HJV, FBXO30, RAF1, CEP15, BOD1, DDX23, PPP1R27, KCNA7, IDI2, SCN4A, EGLN1, EYA4, PGPEP1L, ZNF496, BEST3, SFXN4, GCFC2, RORC, EGF, ZSCAN21, AKAP8, RHOBTB1, STK25, PSMD10,
NUB1, PREP, EIF4E2, SATB1, SNORA31B, LRRC2, CDK8, RNF31, DNMT3A, KCNS3, MYL1, ROR2, PHKG1, VPS41, ATP2A1, DET1, PROB1, ZNF592, TNNT3, ZNF3, ARL6IP1, KEAP1, DBI, PAFAH1B2, TMEM52,
KLHDC2, MYL11, LRRC66, CLTCL1, PSEN2, TNNT1, PSME4, BRF2, ZNF181, TACR2, FAM120A, PDZD2, TTC23, FAM234A, UBE3B, UBE2G1, PRKAG3, ZXDC, MAPK12, SGCA, ALPK3, PITX2, CHMP5, ZFP3, EIF4EBP3
